Gene list: erk1 and erk2 cascade
Species: Homo sapiens
Database: Harmonizome dataset GO Biological Process Annotations 2015
Description: An intracellular protein kinase cascade containing at least ERK1 or ERK2 (MAPKs), a MEK (a MAPKK) and a MAP3K. The cascade can also contain two additional tiers: the upstream MAP4K and the downstream MAP Kinase-activated kinase (MAPKAPK). The kinases in each tier phosphorylate and activate the kinases in the downstream tier to transmit a signal within a cell. (Gene Ontology, GO_0070371)
Link: http://amigo.geneontology.org/amigo/term/GO:0070371
Set type: biological process

Genes (18):
AGT, APOA1, AVP, CCL11, CTSH, EGF, FGF10, HTR2B, IQGAP3, ITGAV, MAP2K2, MAPK1, MED1, MT3, OXTR, PTGER4, SOX9, TNFSF11
